# Fibroblast, Peripheral blood

Organism: Homo sapiens
Source: CellMarker 2.0
Tissue: Peripheral blood
Condition: normal

Marker genes (8):
- COL1A1 (collagen type I alpha 1 chain): single-cell sequencing (PMID 29230012)
- COL3A1 (collagen type III alpha 1 chain): single-cell sequencing (PMID 29230012)
- FAP (fibroblast activation protein alpha): single-cell sequencing (PMID 29230012)
- Gil1: experiment (PMID 33397454)
- LOX (lysyl oxidase): experiment (PMID 33397454)
- PDGFRA (platelet derived growth factor receptor alpha): experiment (PMID 33397454)
- PTCH1 (patched 1): experiment (PMID 33397454)
- THY1 (Thy-1 cell surface antigen): single-cell sequencing (PMID 29230012)

Cell Ontology: CL:0000057
Papers: Estimation of immune cell content in tumour tissue using single-cell RNA-seq data. Nature communications 2017 (PMID 29230012) | scMC learns biological variation through the alignment of multiple single-cell genomics datasets. Genome biology 2021 (PMID 33397454)
